microRNA set: Metaplasia
Species: Homo sapiens
Database: miEAA, miRWalk Diseases mature

microRNAs (6):
- hsa-let-7d-5p
- hsa-let-7g-5p
- hsa-let-7i-5p
- hsa-miR-98-5p
- hsa-miR-196a-5p
- hsa-let-7f-5p
